# hsa-miR-181b

Organism: Mus musculus
Source: miRecords validated targets

Validated targets (1):
- Aicda (activation-induced cytidine deaminase): PMID 18762567
